Organism: Homo sapiens
Source: CellMarker 2.0
Tissue: Skeletal muscle
Condition: normal

Marker genes (1):
- TWIST2 (twist family bHLH transcription factor 2): experiment (PMID 32396864)

Cell type: Dermal progenitor cell, Skeletal muscle
Papers: A Human Skeletal Muscle Atlas Identifies the Trajectories of Stem and Progenitor Cells across Development and from Human Pluripotent Stem Cells. Cell stem cell 2020 (PMID 32396864)
